Organism: Rattus norvegicus
Source: Rat Genome Database, Mammalian Phenotype annotations

Genes whose perturbation gives this phenotype (2):
- Arc (activity-regulated cytoskeleton-associated protein): PMID:25746394
- Grm2 (glutamate metabotropic receptor 2): PMID:28700935; PMID:30283001

Phenotype: enhanced behavioral response to morphine
increased sensitivity to morphine resulting in a behavioral response, such as induced hyperactivity or stereotypic behavior, or decreased dosage threshold for the appearance of the behavioral response
Identifier: MP:0009753
Synonyms: enhanced behavioural response to morphine
Parent terms: is a enhanced behavioral response to addictive substance; is a abnormal behavioral response to morphine
